# PMC9745174-Table 3.xlsx-GSE106724-turquoise-ZNF766 ZNF766

Organism: Homo sapiens
Source: Enrichr library Rummagene transcription factors
Set type: gene sets mined from supplementary tables of open-access papers
Resource: https://rummagene.com/

Genes (106):
ABCA1, ABCG1, AP2A1, AP3D1, ARHGAP10, ARHGAP26, ATG12, ATG16L1, ATP6V1B2, ATXN2, BAX, BIRC2, BIRC6, BSCL2, CANX, CDK13, CDKN2A, CELF2, CLN3, COL1A1, CSNK2A2, DAB2IP, DDIT4, DNAJA3, DNAJB9,
DNAJC12, DRC9, DRD2, EIF4G2, EPHA5, ERBB3, EXOC2, EXOC4, FBP1, FBXO2, FLT1, GAA, GATAD2A, GRIN2B, HDAC4, JAK1, KCNB1, KDM4B, KRT18, KSR1, LMNA, LRSAM1, MAN2A2, MAP3K11, MCOLN1,
MFF, MINK1, MTM1, MUC5AC, MYLK, NACC1, NOTCH1, NR3C1, PEBP1, PELP1, PER1, PKN2, PLA2G5, POC1B, PRKACA, PRKDC, PRR5L, PTK6, PTPRS, RAB11A, RAB3GAP2, RACK1, RIGI, RNF216, RNF41,
RUNX2, RUNX3, SEC16B, SEC22B, SHC1, SHC4, SIX1, SLC7A11, SLC7A8, SNAPIN, SNRNP70, SNX14, SPTLC1, STK38L, STXBP2, TARDBP, TET2, TFEB, TGFB2, TMEM150A, TNRC6C, TNS2, TOMM7, TRAF4, TRIM11,
TRIM38, TSG101, UBASH3B, UBB, VMP1, WAC

Study: PMC9745174, GSE106724
